Organism: Mus musculus
Source: MSigDB 2026.2.Mm, BioCarta pathways

Members (33):
- Acta1 (actin alpha 1, skeletal muscle)
- Actn2 (actinin alpha 2)
- Actn3 (actinin alpha 3)
- Bcar1 (breast cancer anti-estrogen resistance 1)
- Bcr (BCR activator of RhoGEF and GTPase)
- Capn1 (calpain 1)
- Capns1 (calpain, small subunit 1)
- Cav1 (caveolin 1, caveolae protein)
- Crkl (Crk like proto-oncogene, adaptor protein)
- Csk (c-src tyrosine kinase)
- Fyn (Fyn proto-oncogene, Src family tyrosine kinase)
- Grb2 (growth factor receptor bound protein 2)
- Hras (Hras proto-oncogene, GTPase)
- Itga1 (integrin alpha 1)
- Itgb1 (integrin beta 1 (fibronectin receptor beta))
- Jun (Jun proto-oncogene, AP-1 transcription factor subunit)
- Map2k1 (mitogen-activated protein kinase kinase 1)
- Map2k2 (mitogen-activated protein kinase kinase 2)
- Mapk1 (mitogen-activated protein kinase 1)
- Mapk3 (mitogen-activated protein kinase 3)
- Mapk8 (mitogen-activated protein kinase 8)
- Ppp1r12b (protein phosphatase 1, regulatory subunit 12B)
- Raf1 (Raf1 proto-oncogene, serine/threonine kinase)
- Rap1a (Rap1a member of RAS oncogene family)
- Rapgef1 (Rap guanine nucleotide exchange factor (GEF) 1)
- Rhoa (ras homolog family member A)
- Rock1 (Rho-associated coiled-coil containing protein kinase 1)
- Shc1 (src homology 2 domain-containing transforming protein C1)
- Sos1 (SOS Ras/Rac guanine nucleotide exchange factor 1)
- Tln1 (talin 1)
- Tns1 (tensin 1)
- Vcl (vinculin)
- Zyx (zyxin)

Gene set: BIOCARTA_INTEGRIN_PATHWAY
Integrin Signaling Pathway. Integrins are cell surface receptors that interact with the extracellular matrix and mediate intracellular signals in response to the extracellular matrix including cellular shape, mobility, and progression through the cell cycle. Integrins do not themselves possess a kinase domain or enzymatic activity but rely on association with other signaling molecules to transmit signals. Interactions between the extracellular matrix and the actin cytoskeleton commonly take place at focal adhesions on the cell surface that contain localized concentrations of integrins, signaling molecules, and cytoskeletal elements. Talin forms a direct interaction with the integrin cytoplasmic domain, and interacts with cytoskeletal elements (actin) and signaling factors. Paxillin and CAS also localize in focal adhesions and may serve as a scaffold for other integrin signaling components like FAK and src. Interaction of FAK, CAS and src may be required for integrin regulation of cell cycle progression. The CrkL adaptor protein may regulate downstream integrin signaling. Growth factor signaling pathways and the caveolin receptor exhibit important cross talk with integrin receptors in cellular responses like activation of map kinase, proliferation and motility.
